# NONMMUG033690

Organism: Mus musculus
Source: miEAA, NPInter mature

microRNAs (3):
mmu-miR-29b-3p, mmu-miR-199a-5p, mmu-miR-199b-5p
